Gene list: DG(18:2n6/0:0/18:3n6)
Species: Homo sapiens
Database: Harmonizome dataset HMDB Metabolites of Enzymes
Link: http://www.hmdb.ca/metabolites/HMDB56283
Set type: metabolite
Association: protein-metabolite associations by manual literature curation
Measurement: association by literature curation

Genes (108):
DGKH DAGLA PLCD4 PLPP3 ROCK1 STAC3 UNC13C SGMS1 PLCB2 GMIP ROCK2 DGAT1 DGKK TNS2 PLCB1 ARHGAP45 RASGRP1 PLCH1 RASGRP4 CDIPT KSR2 TRPC3 RASGRP2 DGKD CDC42BPB
CDC42BPG SLC27A1 PLCZ1 CIT DGKE PRKCD PRKCQ PRKCB KSR1 PLCG1 ARHGEF28 VAV2 PNPLA4 PLPP1 PLCB3 DGKG MOGAT2 UNC13A PLCH2 PNLIPRP2 PLCE1 CDS1 RAPGEF2 LIPC PLEKHM3
RAF1 LPL PLCD3 ARHGAP29 DGAT2 MYO9B AGK DGKA DGKQ GAL3ST1 PRKD1 PRKD3 PITPNM1 PRKCI MOGAT1 CDC42BPA PLPP2 TRPC7 DAGLB PLCB4 PRKCZ PNLIPRP3 MOGAT3 PRKD2 DGKB
RASSF1 ARAF LIPF CHPT1 ARHGEF2 PRKCG AWAT2 VAV3 PLEKHM1 DGKI PRKCE TRPC6 DGAT2L6 PLCG2 UNC13B PNLIP PNPLA2 CEL AWAT1 PLCD1 LIPG PNLIPRP1 BRAF PNPLA3 DEF8
LIPE CDS2 PCYT1A PRKCA PGS1 PRKCH AKAP13 SGMS2
